Gene list: Intestinal Neoplasms
Species: Homo sapiens
Database: Enrichr library DisGeNET
Set type: genes associated with a disease
Resource: https://www.disgenet.org

Genes (157):
EGFR IL17C EPHB2 AKT1 APC TCF4 DCN MSH2 CABLES1 IGF2 CDKN1A APLP1 RBMS3 HDAC2 LEF1 FAS MUTYH KCNQ1 ELP3 SAT2 SOX9 MAPK1 SRRM2 CDC42 PROX1
CEACAM5 MMP7 PRRT2 TNFRSF19 KIT MSH3 MIR215 KLF4 SMAD7 DVL2 CXCR2 MUC1 PTGS2 VHL MAP2K1 HIF1A FBXW7 BID NUP88 HNRNPDL PIK3CB PDE10A CCND1 GUCA2A WNT5A
SMC3 VEGFA MLH1 GJA8 BCL9L MAPK3 CTNNB1 SLC26A1 EPHB4 MT-CO2 CASP3 CXCL8 DCLK1 BLM PRKCA GCG ARRB2 MUC2 MYO1A BAX OVOL2 APOBEC1 PDGFRA TCF7L2 ERBB3
INSM1 PTGDS GAB2 SPHK1 VIP LEP PRKCZ CDK4 ITGAM BCL2 PRKCD GDF15 PIK3CA TERT TLR4 CDC25A CDK2 PLA2G2A MYC ALCAM CTRL XPA TP53 DNMT3A TGFBR2
P2RX5 PPARG PHGDH ETV4 PIK3CD CDX2 EFNA1 HPGDS FGF2 JAG1 GLP2R MSH6 GUCY2C ERBB2 GATD3 PTGDR ROBO1 CIB1 GREM1 ATG5 NTN1 ANXA1 IFNG ZEB1 PNO1
NR1H4 B4GALNT1 CARTPT UNC5C PRR15 PTBP1 TIAM1 SGK1 AXIN2 GAS6 SOX17 SELP MAPK7 SMC2 MCC CHRM3 PCSK1 NR5A2 SPP1 KDR SCN3A SLC12A9 CDKN1B SLIT2 HES1
HNRNPC GATD3B MAP2K2 BCL9 MUC4 PIK3CG KLF5
